Compound: PHENYL SALICYLATE
Species: Homo sapiens
Database: Probes & Drugs

Targets (5):
- LEF: biochemical pActivity 4.5
- PTGS2 (prostaglandin-endoperoxide synthase 2): inhibitor
- PTGS1 (prostaglandin-endoperoxide synthase 1): inhibitor
- ALOX15 (arachidonate 15-lipoxygenase): biochemical pActivity 4.8
- HPGD (15-hydroxyprostaglandin dehydrogenase): biochemical pActivity 4.9
